GO term: response to metal ion
Species: Canis lupus familiaris
Database: Gene Ontology annotations
Description: Any process that results in a change in state or activity of a cell or an organism (in terms of movement, secretion, enzyme production, gene expression, etc.) as a result of a metal ion stimulus.
Identifier: GO:0010038
Synonyms: response to metal
Parent terms: is a response to chemical
Child terms with annotated genes: response to iron ion (8); response to manganese ion (2); response to zinc ion (21); response to lithium ion (4); response to lead ion (2); response to cobalt ion (1); response to magnesium ion (4); response to potassium ion (3); response to cadmium ion (13); response to copper ion (16); response to mercury ion (4); response to calcium ion (63); cellular response to metal ion (75); stress response to metal ion (13)
Aspect: biological process
Evidence codes: IEA electronic annotation

Genes annotated directly: involved in, IEA (4):
- B2M (beta-2-microglobulin)
- CUTAL (cutA divalent cation tolerance like)
- CUTA (cutA divalent cation tolerance homolog)
- MTF1 (metal regulatory transcription factor 1)

Further genes annotated to more specific terms (113):
- A0A8I3MGP6
- A0A8I3N543
- A0A8I3NGB2
- A0A8I3NL40
- A0A8I3PNY6
- ABCB6 (ATP binding cassette subfamily B member 6)
- ACER1 (alkaline ceramidase 1)
- ACO1 (aconitase 1)
- ADCY7 (adenylate cyclase 7)
- ADGRV1 (adhesion G protein-coupled receptor V1)
- AHCYL1 (adenosylhomocysteinase like 1)
- ALOX5AP (arachidonate 5-lipoxygenase activating protein)
- AQP1 (aquaporin 1)
- AQP2 (aquaporin 2)
- ATP13A2 (ATPase cation transporting 13A2)
- ATP7A (ATPase copper transporting alpha)
- BCL2 (BCL2 apoptosis regulator)
- BNIP3 (BCL2 interacting protein 3)
- BRAF (B-Raf proto-oncogene, serine/threonine kinase)
- CASR (calcium sensing receptor)
- CAV1 (caveolin 1)
- CDH1 (cadherin 1)
- CHP2 (calcineurin like EF-hand protein 2)
- CLIC4 (chloride intracellular channel 4)
- CPNE2 (copine 2)
- CPNE3 (copine 3)
- CPNE4 (copine 4)
- CPNE5 (copine 5)
- CPNE7 (copine 7)
- CPNE8 (copine 8)
- CPNE9 (copine family member 9)
- CRHBP (corticotropin releasing hormone binding protein)
- CRIP1 (cysteine rich protein 1)
- DAXX (death domain associated protein)
- ECT2 (epithelial cell transforming 2)
- FGB (fibrinogen beta chain)
- FGG (fibrinogen gamma chain)
- GLRA1 (glycine receptor alpha 1)
- GLRA2 (glycine receptor alpha 2)
- GUCA1C (guanylate cyclase activator 1C)
- HAMP (hepcidin antimicrobial peptide)
- HIF1A (hypoxia inducible factor 1 subunit alpha)
- HOMER1 (homer scaffold protein 1)
- HVCN1 (hydrogen voltage gated channel 1)
- IL1A (interleukin 1 alpha)
- IQGAP1 (IQ motif containing GTPase activating protein 1)
- ITPKA (inositol-trisphosphate 3-kinase A)
- ITPKB (inositol-trisphosphate 3-kinase B)
- ITPKC (inositol-trisphosphate 3-kinase C)
- KCNA1 (potassium voltage-gated channel subfamily A member 1)
- KCNH1 (potassium voltage-gated channel subfamily H member 1)
- KCNMA1 (potassium calcium-activated channel subfamily M alpha 1)
- KCNMB1 (potassium calcium-activated channel subfamily M regulatory beta subunit 1)
- KCNMB2 (potassium calcium-activated channel subfamily M regulatory beta subunit 2)
- KCNMB3 (potassium calcium-activated channel subfamily M regulatory beta subunit 3)
- KCNMB4 (potassium calcium-activated channel subfamily M regulatory beta subunit 4)
- LGMN (legumain)
- LOC119877135 (metallothionein-2-like)
- LRRK2 (leucine rich repeat kinase 2)
- MCOLN1 (mucolipin TRP cation channel 1)
- MEF2A (myocyte enhancer factor 2A)
- MICU1 (mitochondrial calcium uptake 1)
- MICU2 (mitochondrial calcium uptake 2)
- MICU3 (mitochondrial calcium uptake family member 3)
- MT-III (transcription initiation factor TFIID subunit 4)
- MT1E (metallothionein 1E)
- MT2A (metallothionein 1H)
- MT4 (metallothionein 4)
- NEK7 (NIMA related kinase 7)
- NEUROD2 (neuronal differentiation 2)
- PAM (peptidylglycine alpha-amidating monooxygenase)
- PDCD6 (programmed cell death 6)
- PEF1 (penta-EF-hand domain containing 1)
- PKD2 (polycystin 2, transient receptor potential cation channel)
- PLCG2 (phospholipase C gamma 2)
- PLSCR1 (phospholipid scramblase 1)
- PPIF (peptidylprolyl isomerase F)
- PPP3CA (protein phosphatase 3 catalytic subunit alpha)
- PRKAA1 (protein kinase AMP-activated catalytic subunit alpha 1)
- PRKAA2 (protein kinase AMP-activated catalytic subunit alpha 2)
- PRND (prion like protein doppel)
- PRNP (prion protein)
- RASA4B (RAS p21 protein activator 4B)
- RASAL1 (RAS protein activator like 1)
- RYR2 (ryanodine receptor 2)
- SCN5A (sodium voltage-gated channel alpha subunit 5)
- SLC11A1 (solute carrier family 11 member 1)
- SLC11A2 (solute carrier family 11 member 2)
- SLC13A2 (solute carrier family 13 member 2)
- SLC13A5 (solute carrier family 13 member 5)
- SLC25A12 (solute carrier family 25 member 12)
- SLC30A1 (solute carrier family 30 member 1)
- SLC30A10 (solute carrier family 30 member 10)
- SLC30A2 (solute carrier family 30 member 2)
- SLC30A3 (solute carrier family 30 member 3)
- SLC30A4 (solute carrier family 30 member 4)
- SLC30A8 (solute carrier family 30 member 8)
- SLC34A1 (solute carrier family 34 member 1)
- SLC39A8 (solute carrier family 39 member 8)
- SLC41A1 (solute carrier family 41 member 1)
- SMPD1 (sphingomyelin phosphodiesterase 1)
- SNCA (synuclein alpha)
- STK39 (serine/threonine kinase 39)
- TFR2 (transferrin receptor 2)
- THBS1 (thrombospondin 1)
- TJP1 (tight junction protein 1)
- TNNT2 (troponin T2, cardiac type)
- TRPM2 (transient receptor potential cation channel subfamily M member 2)
- TRPV6 (transient receptor potential cation channel subfamily V member 6)
- TTN (titin)
- VPS54 (VPS54 subunit of GARP complex)
- WNT5A (Wnt family member 5A)
- ZACN (zinc activated ion channel)
